Human astrovirus 4 RNA-dependent RNA polymerase motif
Homo sapiens, Enrichr library Virus-Host PPI P-HIPSTer 2020

Set type: human proteins that interact, or are predicted to interact, with a virus or viral protein
Resource: http://phipster.org/

Genes (13):
- APP (amyloid beta precursor protein)
- CSNK2A1 (casein kinase 2 alpha 1)
- ELAVL1 (ELAV like RNA binding protein 1)
- GRB2 (growth factor receptor bound protein 2)
- NPM1 (nucleophosmin 1)
- SFN (stratifin)
- SUMO2 (small ubiquitin like modifier 2)
- YWHAB (tyrosine 3-monooxygenase/tryptophan 5-monooxygenase activation protein beta)
- YWHAE (tyrosine 3-monooxygenase/tryptophan 5-monooxygenase activation protein epsilon)
- YWHAG (tyrosine 3-monooxygenase/tryptophan 5-monooxygenase activation protein gamma)
- YWHAH (tyrosine 3-monooxygenase/tryptophan 5-monooxygenase activation protein eta)
- YWHAQ (tyrosine 3-monooxygenase/tryptophan 5-monooxygenase activation protein theta)
- YWHAZ (tyrosine 3-monooxygenase/tryptophan 5-monooxygenase activation protein zeta)
